hyaline body myopathy
Rattus norvegicus, Rat Genome Database disease ontology annotations

A congenital myopathy characterized by accumulation of ATPase and antibody positive myosin in hyaline subsarcolemmal bodies in type I muscle fibers and a variable development of muscle weakness that has material basis in mutation in MYH7 on 14q11.2.

Identifier: DOID:0111267
Synonyms: myosin storage myopathy
Parent terms: is a congenital myopathy
Child terms with annotated genes: autosomal recessive hyaline body myopathy (1); autosomal dominant hyaline body myopathy (2)
Evidence codes: ISO sequence orthology

Genes annotated directly (1):
- Myh7 (myosin heavy chain 7): ISO from ClinVar PMID:10563488

Further genes annotated to more specific terms (1):
Mir208b
